Gene list: mitotic DNA integrity checkpoint (GO:0044774)
Species: Caenorhabditis elegans
Database: WormEnrichr library GO Biological Process GeneRIF Predicted zscore
Set type: genes predicted for the term from their co-expression with genes already linked to it

Genes (200):
alg-5, ani-1, apc-1, aptf-3, ari-1.4, aspm-1, athp-1, athp-2, B0205.9, bath-2, brf-1, btf-1, C06A5.8, C08F8.3, C13G5.2, C16C8.12, C28A5.1, C30G12.6, C49F5.6, C50B6.3, C50E3.5, cbd-1, cdc-25.1, cep-1, cfp-1,
chl-1, citk-2, cku-70, clk-2, coh-4, cpb-3, cye-1, cyk-4, czw-1, D1044.6, dna-2, dnsn-1, drp-1, drsh-1, duo-1, duo-3, dut-1, ect-2, efl-1, egc-2, ego-1, F25G6.9, F26G1.1, F33E11.3, F46B6.5,
F52B5.2, F52C6.2, F54E12.2, F56C9.6, F57C9.4, gbas-1, gla-3, gld-3, glh-3, glp-1, gon-4, H04D03.2, H05L14.2, H31G24.3, hcp-1, hcp-2, hcp-4, herd-1, heri-1, him-1, him-17, him-3, hira-1, hpo-40, hrde-1,
hrpk-2, hsr-9, htp-3, icp-1, ifet-1, ima-1, ima-2, immt-2, ints-7, inx-22, isw-1, K05C4.4, K11H3.4, K11H3.8, K12D12.5, kca-1, klc-1, klp-19, lem-3, let-99, lex-1, lotr-1, M116.5, mbtr-1, mcm-10,
mcm-3, meg-4, memi-1, memi-2, met-2, mip-1, mip-2, mre-11, msh-2, msh-6, mus-101, mut-7, nasp-2, nefr-1, nemp-1, nmy-2, nos-1, npp-10, npp-14, npp-15, npp-21, npp-6, ntl-2.2, nyn-1, oops-1,
orc-1, parp-1, pash-1, pgap-1, pid-3, pid-5, plk-1, plk-2, pold-1, pole-1, polh-1, polq-1, pssy-2, puf-8, R07B7.2, R09A8.2, R119.1, R11D1.1, rad-54.B, rcor-1, rde-4, rev-3, rga-3, rmh-1, rnp-8,
rod-1, rtel-1, scc-1, sep-1, set-24, set-5, sin-3, slx-1, smc-4, smc-5, smc-6, smgl-2, snpc-1.2, snpc-4, spd-2, spd-5, such-1, sumv-1, sun-1, syp-5, T05F1.2, T07C4.3, T16G12.6, T23H2.3, T24D1.2,
T26A5.2, tbc-2, tbcd-1, tftc-3, tim-1, trcs-2, ubxn-6, W06B4.1, wago-1, wdr-5.3, wee-1.3, wrn-1, xnd-1, xpf-1, Y105E8A.21, Y119C1A.1, Y32B12B.4, Y43E12A.3, Y66D12A.19, ythc-2, zim-3, ztf-20, zwl-1, zyg-12, zyg-9
